Relations of Homo sapiens DPY19L2P1 in curated interaction databases, through Pathway Commons

DPY19L2P1 interacts with APP (BioGRID) [PMID 21244100, 21832049]; ESR2 (BioGRID) [PMID 29509190]; FBXO7 (BioGRID) [PMID 27503909].